# phosphatidylinositol trisphosphate phosphatase activity

Organism: Macaca mulatta
Source: Gene Ontology annotations
Aspect: molecular function
Evidence codes: IBA biological aspect of ancestor; IEA electronic annotation

Catalysis of the reaction: phosphatidylinositol trisphosphate + H2O = phosphatidylinositol bisphosphate + phosphate.

Genes annotated directly (4):
- INPP4A (inositol polyphosphate-4-phosphatase type I A): enables, IBA
- INPP4B (inositol polyphosphate-4-phosphatase type II B): enables, IBA
- INPP5E (inositol polyphosphate-5-phosphatase E): enables, IEA
- INPP5K (inositol polyphosphate-5-phosphatase K): enables, IEA

Further genes annotated to more specific terms (9):
INPP5D, INPP5J, INPPL1, LOC694255, OCRL, PTEN, PTPRQ, SYNJ1, SYNJ2

Identifier: GO:0034594
Parent terms: is a phosphatidylinositol phosphate phosphatase activity
Child terms with annotated genes: phosphatidylinositol-3,4,5-trisphosphate 3-phosphatase activity (3); phosphatidylinositol-3,4,5-trisphosphate 5-phosphatase activity (9)
